Organism: Caenorhabditis elegans
Source: TFLink, small- and large-scale evidence

Targets (58):
- npp-6 (NUP160 middle TPR domain-containing protein)
- malt-1 (Mucosa-associated lymphoid tissue lymphoma translocation protein 1)
- srh-269 (Serpentine Receptor, class H)
- mex-1 (C3H1-type domain-containing protein)
- dad-1 (Dolichyl-diphosphooligosaccharide--protein glycosyltransferase subunit dad-1)
- akap-17A (RRM domain-containing protein)
- hach-1 (3-hydroxyisobutyryl-CoA hydrolase, mitochondrial)
- sec-61.G (Protein transport protein Sec61 subunit gamma)
- ceh-38 (Homeobox protein ceh-38;One cut domain family member)
- cpsf-1 (Cleavage/polyadenylation specificity factor A subunit C-terminal domain-containing protein;putative cleavage and polyadenylation specificity factor subunit 1)
- sor-3 (Sop-2-related protein 3)
- rpl-3 (Large ribosomal subunit protein uL3)
- idhg-1 (Isocitrate dehydrogenase)
- tre-1 (Trehalase)
- ears-2 (Nondiscriminating glutamyl-tRNA synthetase EARS2, mitochondrial)
- dnj-28 (J domain-containing protein)
- algn-13 (UDP-N-acetylglucosamine transferase subunit ALG13)
- mrck-1 (Serine/threonine-protein kinase mrck-1;non-specific serine/threonine protein kinase)
- rae-1 (mRNA export factor rae-1)
- ajm-1 (Apical junction molecule;Apical junction molecule ajm-1)
- atx-2 (Ataxin-2 homolog;Sm domain-containing protein)
- iff-2 (Eukaryotic translation initiation factor 5A-2)
- eel-1 (HECT-type E3 ubiquitin transferase)
- chaf-2 (CAF1B/HIR1 beta-propeller domain-containing protein)
- mlcd-1 (Malonyl-CoA decarboxylase, mitochondrial)
- nsf-1 (Vesicle-fusing ATPase)
- nmad-1 (DNA N6-methyl adenine demethylase)
- gst-27 (glutathione transferase)
- dnj-29 (J domain-containing protein)
- enu-3.1 (ENhancer of Uncoordination)
- fld-1 (TLC domain-containing protein fld-1)
- fbxa-221 (F-box domain-containing protein)
- nrde-2 (Nuclear exosome regulator NRDE2)
- sop-2 (Polycomb protein sop-2;SAM domain-containing protein)
- bag-1 (BAG family molecular chaperone regulator 1)
- plrg-1 (Pleiotropic regulator 1)
- eif-3.I (Eukaryotic translation initiation factor 3 subunit I;Serine-threonine kinase receptor-associated protein)
- rps-28 (Small ribosomal subunit protein eS28)
- atad-3 (ATPase family AAA domain-containing protein 3)
- spe-48 (UBA domain-containing protein)
- elpc-4 (Elongator complex protein 4)
- mdt-8 (Mediator of RNA polymerase II transcription subunit 8)
- swsn-3 (HMG box domain-containing protein)
- prp-19 (Pre-mRNA-processing factor 19)
- supr-1 (SUPpressor of Rpm-1)
- emb-1 (Anaphase-promoting complex subunit emb-1)
- ttll-4 (Tubulin polyglutamylase ttll-4)
- rpl-35 (Large ribosomal subunit protein uL29)
- rab-7 (Ras-related protein Rab-7a)
- spd-5 (Spindle-defective protein 5)
- pdhk-2 (putative)
- rnf-121 (E3 ubiquitin ligase rnf-121)
- lig-4 (DNA ligase IV)
- adr-1 (A-to-I RNA editing regulator adr-1)
- lin-36 (Protein lin-36)
- eif-3.B (Eukaryotic translation initiation factor 3 subunit B)
- cdc-48.1 (Transitional endoplasmic reticulum ATPase homolog 1)
- mtcu-2 (Protein MTO1 homolog, mitochondrial)

Transcription factor: ceh-14 (LIM/homeobox protein ceh-14)
